Organism: Homo sapiens
Source: ChEA3 tissue library, pancreas
Content: genes co-expressed with the factor in samples of this tissue

Co-expressed genes (300):
FYB1, BIN2, PLEK, PIK3CG, PIP4K2A, BTK, WIPF1, ANO2, PRKCB, SCLT1, CST7, TIPE2, ARHGDIB, MEF2C, IRAG2, BANK1, PRKCQ, MORC3, IPCEF1, CD244, AC013264.1, PYHIN1, LCP2, APBB1IP, NFE2,
TMEM71, TASL, KLRB1, RAB8A, GIMAP8, SLFN14, DOCK2, CYTIP, CALHM6, XXBAC-BCX360G3.2, XXBAC-BPG554J19.2, AL078584.1, STAP1, SNX20, DOK2, ADGRE1, SH2D1A, MEOX2, STK4, GZMA, STX11, ZEB2, GVINP1, FLACC1, TRIM58,
CEACAM21, GIMAP2, AIF1, BTLA, TRGC2, LY86, GAB3, GIMAP6, DAPP1, GAPT, FCER1G, TFEC, GIMAP7, MBNL1, MAX, GIMAP5, FASLG, C19orf38, NIN, TRAT1, MYL4, ARHGAP25, CX3CR1, LYN, ARHGEF6,
TNFSF8, TXK, DOCK8, CLEC12A, TBX21, P2RY10, SP140, RP11-206L10.8, EVI2B, OR2W3, GPSM3, LRRK2, NRGN, FAM13B, PSTPIP2, RAB37, APLF, NKG7, GPR174, IKZF1, NCF1B, TBC1D31, CMTM2, C1orf162, IL16,
RCSD1, CAVIN2, BCL2, TRAF3IP3, SIGLEC9, GGTA1P, PIK3R5, JAK2, SAMSN1, RP11-632K20.7, MYCT1, CD48, GIMAP4, TUBB1, TAGAP, CTSW, JAML, CCL5, GRAP2, PTPN22, GZMH, CASP1, CELF2, GFI1B, C11orf21,
FGR, MNDA, SEPTIN6, SLA, EVI2A, BTNL10P, CYRIA, UBASH3A, CD247, SASH3, SPIC, GMFG, GZMB, CD2, H3C10, HCLS1, ERG, PRF1, BCL11B, NCF4, MPEG1, GIMAP1, FRMD3, LYL1, RGS10,
ARHGAP15, RGS18, STK17B, F13A1, IRF8, FAM107A, HACD4, MTURN, NCF1, PCMTD1, CCL14, IRAK3, PHOSPHO1, GPR65, BCL2A1, TYROBP, KIF2A, PPBP, PF4, RAP1B, WAS, CXCR1, ABI3, RASSF2, FCRL6,
FAM78A, TRGV7, P2RY12, CD28, GNGT2, CD52, FGFBP2, CYBB, ZNF831, TRAC, H4C13, H2AC6, RIPOR2, TAL1, AC079325.6, HCK, MAP3K7CL, AC009950.1, ZNF366, SKAP1, NCKAP1L, THEMIS, SH2D1B, CXCR2P1, P2RY13,
H2AC8, CD40LG, DDX11L9, RGS6, H2BC7, KLF1, KLRC4-KLRK1, ATP8B4, SEMA4D, BCL2L2-PABPN1, LCP1, DTHD1, FCGR3A, STON1-GTF2A1L, GNLY, CD226, MEFV, UBE2Q2, PPP1R16B, AKAP19, PADI4, EPB41, CASP5, SH3BGRL, XK,
MIER1, IL18RAP, ZNF75A, CTB-133G6.1, KLHDC1, S100A12, FPR1, FCGR3B, CTD-2547E10.6, CTD-3092A11.3, CD5L, AC005086.3, PTPRC, L3MBTL3, AQP9, PRKAR2B, FGL2, LILRA1, SLAMF1, ICAM3, MED12L, SIGLEC17P, H3C11, TUBA8, STON2,
FAM30C, CLEC1B, MYO1G, RASA3, BEND2, C1orf115, CD53, NHSL2, NCR1, STK10, MBNL3, ANKRD55, SLAMF6, ACRBP, FCN1, IL2RB, EHD3, PTCRA, CXCR2, ARHGAP9, TMSB4XP1, NCF2, TRGV8, PTPRCAP, MATK,
PILRA, TLK1, MORC1, CPNE5, QTMAN, ARHGAP6, MFAP3L, ENKUR, COL24A1, WDR44, AOAH, GP1BB, S100A9, LILRA4, CD300A, RUFY1, CARD8, PSTPIP1, RP11-75L1.2, SPTA1, SPX, SLC9A9, H2BC9, MMD, GP9

Transcription factor: FLI1 (Fli-1 proto-oncogene, ETS transcription factor)
